# Nitric oxide-cGMP-mediated Signaling (GO:0038060)

Organism: Homo sapiens
Source: Enrichr library GO Biological Process 2026
Set type: genes annotated to a Gene Ontology biological process
Resource: http://www.geneontology.org/

Genes (10):
- AGT (angiotensinogen)
- AGTR2 (angiotensin II receptor type 2)
- APOE (apolipoprotein E)
- ATP2B4 (ATPase plasma membrane Ca2+ transporting 4)
- CD36 (CD36 molecule (CD36 blood group))
- GUCY1A1 (guanylate cyclase 1 soluble subunit alpha 1)
- GUCY1B1 (guanylate cyclase 1 soluble subunit beta 1)
- INS (insulin)
- KCNC2 (potassium voltage-gated channel subfamily C member 2)
- THBS1 (thrombospondin 1)
